GO0045838 positive regulation of membrane potential
Homo sapiens, miEAA, miRWalk GO mature

microRNAs (5):
- hsa-miR-10a-5p
- hsa-miR-125b-5p
- hsa-miR-155-5p
- hsa-miR-21-5p
- hsa-miR-30a-5p
